tRNA methylation
Homo sapiens, Harmonizome dataset GO Biological Process Annotations 2023

The posttranscriptional addition of methyl groups to specific residues in a tRNA molecule. (Gene Ontology, GO_0030488)

Link: http://amigo.geneontology.org/amigo/term/GO_0030488
Set type: biological process
Association: gene-biological process associations from curated gene annotations
Measurement: association by literature curation

Genes (37):
- TRMT44 (tRNA methyltransferase 44 homolog)
- METTL8 (methyltransferase 8, tRNA N3-cytidine)
- MTO1 (mitochondrial tRNA translation optimization 1)
- FTSJ1 (FtsJ RNA 2'-O-methyltransferase 1)
- TRMO (tRNA methyltransferase O)
- TRMT61A (tRNA methyltransferase 61A)
- METTL1 (methyltransferase 1, tRNA methylguanosine)
- GTPBP3 (GTP binding protein 3, mitochondrial)
- TARBP1 (tRNA guanosine 2 -O-methyltransferase TARBP1)
- TYW2 (tRNA wybutosine-synthesizing protein 2)
- TRMT1L (tRNA methyltransferase 1L)
- NSUN6 (NOP2/Sun RNA methyltransferase 6)
- WDR4 (WDR4 tRNA N7-guanosine methyltransferase non-catalytic subunit)
- HSD17B10 (hydroxysteroid 17-beta dehydrogenase 10)
- TRMT6 (tRNA methyltransferase 6 non-catalytic subunit)
- TRMT5 (tRNA methyltransferase 5)
- TRMT1 (tRNA methyltransferase 1)
- TRMT13 (tRNA methyltransferase 13)
- TRMT9B (tRNA methyltransferase 9B (putative))
- TRMT61B (tRNA methyltransferase 61B)
- TRMT112 (tRNA methyltransferase activator subunit 11-2)
- TRMT10A (tRNA methyltransferase 10A)
- WDR6 (WD repeat domain 6)
- TYW3 (tRNA-yW synthesizing protein 3 homolog)
- BCDIN3D (BCDIN3 domain containing RNA methyltransferase)
- LCMT2 (leucine carboxyl methyltransferase 2)
- METTL2B (methyltransferase 2B, tRNA N3-cytidine)
- TRDMT1 (tRNA aspartic acid methyltransferase 1)
- TRMT10B (tRNA methyltransferase 10B)
- NSUN2 (NOP2/Sun RNA methyltransferase 2)
- METTL6 (methyltransferase 6, tRNA N3-cytidine)
- THUMPD2 (THUMP domain 2 tRNA and snRNA guanosine methyltransferase)
- THADA (THADA armadillo repeat containing)
- TRMT10C (tRNA methyltransferase 10C, mitochondrial RNase P subunit)
- DALRD3 (DALR anticodon binding domain containing 3)
- ALKBH8 (alkB homolog 8, tRNA methyltransferase)
- THUMPD3 (THUMP domain 3 tRNA guanosine methyltransferase)
